# HP_GASTRIC_ULCER

Organism: Homo sapiens
Source: MSigDB 2026.2.Hs, Human Phenotype Ontology

Gastric ulcer. An ulcer, that is, an erosion of an area of the gastric mucous membrane. [https://orcid.org/0000-0002-0736-9199]

Members (6):
ARID1B, CISD2, PLA2G4A, RAB32, STAT3, WFS1

Exact source: HP:0002592
